Organism: Saccharomyces cerevisiae S288C
Source: Gene Ontology annotations
Aspect: molecular function
Evidence codes: IBA biological aspect of ancestor

Genes annotated directly (1):
- MAG1: enables, IBA

GO term: DNA-7-methylguanine glycosylase activity
Catalysis of the reaction: DNA containing 7-methylguanine + H2O = DNA with abasic site + 7-methylguanine. This reaction is the hydrolysis of DNA by cleavage of the N-C1' glycosidic bond between the damaged DNA 7-methylguanine and the deoxyribose sugar to remove the 7-methylguanine, leaving an abasic site.
Identifier: GO:0043916
Parent terms: is a alkylbase DNA N-glycosylase activity
